Organism: Homo sapiens
Source: CellMarker 2.0
Tissue: Adipose tissue
Condition: normal

Marker genes (26):
- ADIPOQ (adiponectin, C1Q and collagen domain containing): reported as ACRP30; company (PMID )
- ADIPOR1 (adiponectin receptor 1): company (PMID )
- ADIPOR2 (adiponectin receptor 2): company (PMID )
- BSCL2 (BSCL2 lipid droplet biogenesis associated, seipin): company (PMID )
- CIDEA (cell death inducing DFFA like effector a): company (PMID )
- CLTCL1 (clathrin heavy chain like 1): reported as CHC22; company (PMID )
- DLK1 (delta like non-canonical Notch ligand 1): company (PMID )
- DLK2 (delta like non-canonical Notch ligand 2): company (PMID )
- FABP4 (fatty acid binding protein 4): company (PMID )
- gACRP30: company (PMID )
- Galectin-12: company (PMID )
- Leptin: company (PMID )
- Perilipin-2: company (PMID )
- PGC-1-alpha: company (PMID )
- PPARG (peroxisome proliferator activated receptor gamma): reported as PPARgamma; company (PMID )
- SLC27A1 (solute carrier family 27 member 1): reported as FATP1; company (PMID )
- SLC27A2 (solute carrier family 27 member 2): reported as FATP2; company (PMID )
- SLC27A4 (solute carrier family 27 member 4): reported as FATP4; company (PMID )
- SLC27A5 (solute carrier family 27 member 5): reported as FATP5; company (PMID )
- SLC27A6 (solute carrier family 27 member 6): reported as FATP6; company (PMID )
- SLC2A4 (solute carrier family 2 member 4): reported as GLUT4; company (PMID )
- TNFRSF9 (TNF receptor superfamily member 9): reported as CD137; company (PMID )
- UCP1 (uncoupling protein 1): company (PMID )
- VSTM2A (V-set and transmembrane domain containing 2A): company (PMID )
- VSTM2B (V-set and transmembrane domain containing 2B): company (PMID )
- ZIC1 (Zic family zinc finger 1): company (PMID )

Cell type: Fat cell (adipocyte), Adipose tissue
Cell Ontology: CL:0000136
